# colon cancer

Organism: Homo sapiens
Source: Harmonizome dataset GWASdb SNP-Phenotype Associations
Set type: phenotype
Association: gene-phenotype associations by manual GWAS curation
Measurement: genetic association by data aggregation from genome-wide association and other genetic association studies

A colorectal cancer that is located_in the colon. (Human Disease Ontology, DOID_219)

Genes (178):
CACNA2D3 CALCR MALRD1 SLC51A CLPB ZFAND4 CNTNAP2 SMAD6 CPS1 KLHL32 PTPRJ TRAPPC9 APP FRMD5 SUPT3H EGFR SPMIP2 AIG1 ARFGEF1 SHLD1 GALNT1 MAP2 RYR2 MAGI1 MDGA2
PXDNL CHD9 ADAMTSL3 ERBB4 PCDH9 NRXN3 CYP2C8 ELMO1 TPK1 ZNF385D BMPR1B ANKFN1 CHST11 USP45 PAX2 SLX9 DEUP1 FGF12 LPA CADM1 NRG3 GRIN2B RPS6KA2 ALPK3 KCNJ3
LHPP SDHAF3 PTPRD AOX2P FRMD4A LINC00540 DCLK1 ARMC8 MEMO1 SOX5 COL13A1 TFEC ESRRG LDB2 C6orf89 NGEF FBLN1 SEZ6L ASS1 EIF3E SRD5A3 TBC1D22A PRR16 GBA3 DOP1A
MACROD1 MLPH LIMCH1 KIAA1217 KIF13B UMODL1 GARIN1B AKNAD1 HS3ST4 ABCC11 CADM2 LOC339862 PCDH15 SCHIP1 SORCS1 SERPINB11 WHRN UBE2W ELOVL6 SBF2 TMEM132D ASPA GLIS3 IQCJ MAD1L1
LUZP2 LOC728755 ASTN2 KCNB1 LAMA2 ATP6V1E1 NTM SAMD3 CFAP61 FRMD6 SGK1 FAM111B LINC00578 KIF16B SNCA RELN ITGB2 SLC9A9 TMEM165 MACROD2 SRGAP1 TRMT9B GALNTL6 NKAIN3 ANKS1B
CLOCK LINC01621 LYN SCUBE1 CNTN5 ARHGAP15 TOX SEMA3E CCDC174 PARD3B PELP1 ENTREP2 ERC2 SPTBN1 LRP5L KMO CSPP1 SGCD FGF6 CTIF CD38 SLIT1 MAN2B2 CFAP299 SLC8A1
PADI3 NUP160 CLIC5 SNAP25 PDZRN3 MICOS10-NBL1 ABCC5 OSBPL1A DAB1 SCN3A NXPH1 DCAF4 ATXN1 IRAK3 THADA FAM163A PDCL2 CHD2 APAF1 IKBIP ABCA8 ZFYVE1 SLC2A5 TCF3 CPM
CACHD1 NBEA RBFOX3

Link: http://jjwanglab.org/gwasdb/gwasdb2/gwasdb2/go_trait/HP:0003003
